Organism: Mus musculus
Source: miEAA, miRTarBase mature

microRNAs (1):
- mmu-miR-17-5p

microRNA set: Aldh6a1
